Organism: Mus musculus (genes given as human orthologs)
Source: Harmonizome dataset Allen Brain Atlas Adult Mouse Brain Tissue Gene Expression Profiles
Set type: tissue
Association: gene-tissue associations by differential expression of gene across tissues
Measurement: gene expression by in situ hybridization

High expression (544):
FEZF1, DCAF12, KRT34, BRD1, SETDB2, CHAF1A, UCP1, LGALS2, GRAMD1A, TENT5A, KIF17, SPON2, ZNF112, POLDIP3, CUTC, RD3, PHOSPHO2, GPR62, PCTP, NR5A1, BPI, PIGL, PMCH, TYR, NENF,
PCYOX1, ZBTB5, EXOC7, LARS2, RPN2, RALB, COLEC11, GPR35, ADRA2A, CEP68, ABCC9, BAG2, ZHX1, NR0B1, PKP3, NKAIN2, ZC2HC1B, GSTZ1, GTF3C2, RAB27B, NIPAL4, NAGS, SLC1A4, NDFIP1, ESYT3,
SLC12A4, GASK1A, QRFP, LCN8, ETS2, CMTR1, DAZAP2, AAMP, SEMA4F, GALNS, MORN1, XPC, DAXX, HCRT, RPL3L, ZFR, CLDN12, RRM2B, TMEM183A, PEBP4, ZNF202, N4BP1, KIF16B, ADAMTS8, TEAD2,
BCAP29, MCFD2, CTDSPL2, ORMDL1, DES, ZNF519, GUCD1, MFAP5, LRRC58, NMRK1, PGAP1, ATOH1, GNAI2, CRYBG2, SCN7A, MTTP, TXNDC17, ASCL2, BRWD1, LIN28B, TMEM179, XPO6, IL27RA, RPS26, DNAJC16,
PCCA, SLC25A38, TOP3A, MOB3A, PDIA2, ANKS6, RPS15, IL17F, NFKB2, PRPSAP2, PEG10, GTF2A1L, GGA2, FOXM1, C4orf33, NIT2, PNMA3, OS9, CPLANE1, AURKC, ANAPC5, ORMDL3, GLO1, RAD51B, ZMYM5,
NUBPL, MESD, ITGA10, CREB3L3, NUP88, FAM53A, TACR3, SOX11, NTAN1, TUBAL3, DDX55, NSUN2, SYPL2, PDIA6, MRPL43, PRSS50, C5, REXO2, RPS23, TOMM20, CSN2, CCDC138, SENP7, FBXO17, OFD1,
NOPCHAP1, UCK2, CDK5, MAGED1, CENPN, MKNK1, IRF8, ERP29, STK25, TXNDC5, SSR1, PLCD3, ASB4, BSPRY, BARX2, B4GALT4, RBL1, CNPY3, AP2S1, MYG1, DDOST, TOX4, TUBG2, BTBD7, DCLRE1B,
VPS28, MRGPRE, GPS1, BPIFB1, PITHD1, EXOSC7, TSPAN12, SLPI, VAT1, CCL24, MPO, KMT5C, MSRB2, TMPRSS7, PNMA8B, STARD3NL, SLC24A1, WEE2, USP34, ADCK5, DUSP19, ZFYVE27, SPEM2, CADM1, CISH,
TGFBR1, CBX5, SLC35F5, CCDC116, GTF2H2, MBOAT7, GAL, AIMP1, CDHR2, FBXO10, RHBDD2, TRO, TMEM247, ALK, TMBIM6, CNPY4, OXLD1, IRGQ, LIN9, MAIP1, OR56A3, NPDC1, C1orf146, ELL3, CPSF4,
ITGAD, EIF4E3, SNTG1, DDX31, IFT27, NUP58, IDH1, CD8B, ISL1, USP29, PODXL2, LRRN4CL, PRND, PCDH17, NDN, RCCD1, OTX1, URI1, RPF2, ARID3A, KIF15, PAFAH1B2, ECEL1, TEKT1, NR2E3,
PGRMC1, BBOX1, ARHGAP24, TMX1, MOSMO, B4GALT3, VPS11, RPP40, PEX3, IDO2, PRMT1, SLC35A3, NGB, PCBD1, C19orf53, ASCC2, IL36A, PCSK1, SSR4, MARS1, SMC2, SART1, CNOT6L, CTXN2, SMAD5,
GPX3, AMHR2, RFC5, DSCC1, CLRN3, NKG7, C22orf23, KIFAP3, ZCCHC3, MEMO1, BSX, HDC, TBXAS1, ASPM, NUCB2, SETD1A, RPS25, DEPDC1, SLAMF1, VANGL2, CD200, DICER1, FTH1, ZSCAN10, SWI5,
GPR149, LYG2, SELP, PLA2G1B, SPINT2, RIPK2, MBD6, PLAGL1, TRNT1, TAS2R42, TBC1D10C, COG2, C8orf74, POLR1D, OSTC, MLANA, BRINP3, PAM, DONSON, NNAT, ANXA13, LYPD6, MEPCE, ZMYND19, LOC728392,
BCAM, ATP2C2, FAH, RFTN1, CDH4, PPY, MTIF2, POLR2C, SLC16A10, RRAD, DHX57, ESRP2, ATP8A1, AKAP8L, MTX2, HNRNPD, RAB27A, WNT16, ISYNA1, NR2C1, GALR1, RPL14, GHRHR, UTP14C, RECQL5,
TNFRSF13C, MARCO, TDRD6, IL10RB, PACC1, HSPA13, USP11, CD46, AHCY, GALNT2, EIF3M, RABL2A, DCXR, GPR101, SAMHD1, C10orf90, GABRP, FOXB1, D2HGDH, BCL2L2, HSD11B1, CTH, SMARCA5, EEF1G, SULT2B1,
LRRC10, CIMAP2, TM9SF1, IL6R, MBL2, CHCHD1, POLD4, MAGEL2, ADISSP, TNPO1, GTF2I, NT5DC1, SLC49A4, LRRC45, PSMG1, HOOK1, BCS1L, DARS2, ALDH1A3, ARHGDIA, NRSN2, SAMSN1, EPO, DBR1, TIMCC,
ABRA, GSTP1, L3MBTL1, PDILT, CAAP1, BMAL2, LUC7L, EPM2AIP1, MAP3K8, ZNF410, FAM53C, CFAP161, DNMT3L, ITIH3, RAB5A, TEX22, GPALPP1, ATG10, FGFR3, GART, APMAP, FTSJ3, CDC73, CDKN2C, IFT43,
ATP5IF1, CETN2, GNB3, PPP1R9A, CPLANE2, NMUR2, RNF138, WDR6, CINP, CAV3, OBI1, HOOK3, LDOC1, CHD1L, MAPK1IP1L, FAM227A, SLC16A3, SLC9A6, SGPP1, GPR50, HERPUD1, BAIAP3, CXCL17, PIGY, ZMYM6,
TMED10, C1QTNF7, DHX34, FLT3LG, BLCAP, COQ7, SLC30A5, GOLGA5, ZDHHC20, REV3L, ITIH1, NXF1, EYA4, PLSCR1, GABRQ, SLC37A1, UBL5, ZAN, CALB1, CYBB, USP1, DTX2, TAF9B, GRB10, ART5,
CD99L2, HAP1, RTL5, ANKRD2, ARL6, TOP3B, CORO1C, DPEP2, HAO1, TRHR, GPC4, ZNF579, SKIDA1, TAOK2, JAG2, CDC7, RPS27A, DNAJB8, TCF3, PAX4, PXYLP1, CPEB2, SPACA4, RRP12, SENP6,
ATG16L2, BMPER, EIF3H, RETN, NME3, CLCF1, GRHL2, ADGRG6, TMC4, SEC61A2, TMEM186, ZC3H12A, CDK5RAP3, DYNC2H1, ZBTB24, TARS1, TXNDC11, RBM27, EBPL, MAPT, ATIC, WSB1, UGT3A1, ZCCHC12, NFX1,
TRIM39, VTI1B, AR, SLC6A18, RPS21, PPCDC, OR10S1, RPS24, LGALS8, ACP2, TBXT, CCN1, DNTTIP1, PLCD1, RAB3IL1, MACO1, DNAI4, FGF3, SPATA4

Low expression (536):
PPARGC1B, ZNF438, CFL2, ALOXE3, DGKZ, PPP2R1B, GRAMD2A, TMEM42, KCNS2, FBXL15, CCNO, PALS2, HELQ, OCA2, CSTF1, SPRY3, FAR2, S100A3, LSM14B, TMEM256, KCNK6, PEDS1, KCNV1, SCUBE3, COL4A6,
DEPDC1B, TPCN1, UBE2U, POP7, KRT35, HKDC1, TOM1L1, DUSP12, VPS36, CXorf66, GPBAR1, SAXO2, AIFM1, GPKOW, TSACC, ZNF274, PTCD3, TP53INP2, GAPDH, POFUT4, RBAK, CYP2C18, ABHD6, PLEKHG5, BZW2,
PDCD1LG2, EPC1, TWIST1, ZDHHC3, ZSCAN30, HEATR3, COQ3, KCNMB2, IL17A, PTPRE, EPHX4, SCUBE1, RUMY1, PATJ, SKP2, WRN, SPPL2C, SLC35E2B, TTC9, PRKD2, DSCAM, PLGRKT, MDFIC, SNX17, CCDC169-SOHLH2,
H3C8, PCCB, SUCNR1, UBE2W, RAB44, MMP24, GPR151, FOXRED2, TAF5L, ZFAND1, ZNF804A, STK10, CEL, TICAM2, CCNE1, PCDHA6, GIMAP1-GIMAP5, GCFC2, C8B, LRRC8B, LRP4, GRID2IP, PCIF1, SUPV3L1, FSTL1,
BRCC3, CDK5RAP2, ADGRG3, TRIM16, C6orf120, ZNF800, TPPP2, PRRG2, CHLSN, CAPN1, SFMBT2, NCBP1, FBXL14, QRICH1, ARHGAP42, BAG5, C3orf18, GPR18, HPS4, BLM, SPATA25, STARD13, NOD2, MEX3C, ITGA9,
HIRA, EIF1AY, TLCD3A, PLEKHA5, ATAD2, SPACA9, KHDC4, FBXW7, CD207, HAS3, DDX25, TMEM216, PTPRS, CCDC13, TERF2, SCN8A, PURB, VWA5B1, LSR, CHIT1, OR10J5, PEPD, RABEP1, ZFP37, NFATC4,
LRRTM3, DHX38, KIAA1614, MLLT10, KCTD6, EXOC2, ADORA1, ARHGEF37, BTBD2, GZMA, TRIML1, GUCY1A2, RAPGEF2, UBTD2, PEX10, PBX2, EHBP1, ZBTB42, TRMT2B, CCNY, KPNA2, MXD1, STARD8, TMED5, POLL,
ERICH1, SGMS2, DGKE, ITGB1BP2, NEDD1, MAP3K13, FAM185A, DPPA2, GPCPD1, CTNNA2, ZFP62, CCDC174, FBXO46, HIF1AN, PIGM, BAP1, ERBIN, ISG20L2, ACBD5, AFAP1, RAPGEF5, PTPRU, GPR158, ZBTB17, PIGO,
SLC25A53, ARPC2, C16orf46, EEF1AKMT2, UNC50, PC, PAX5, LZTS2, GID4, MROH6, ERRFI1, TLK2, MGME1, ECM2, PFN3, PRR29, XKR8, MCHR1, RAB7A, ARID5A, GMPPB, APOL2, KLHL6, YBX2, PADI1,
VSIG10, PGBD1, NUDT22, ANGPTL4, ACKR4, TBXA2R, PPP1R3D, LOC100129520, CFAP299, IL17RE, RHOBTB1, CPAP, SPATC1L, CPM, CACNB4, GAB3, ZKSCAN5, TMC2, GLCCI1, PRPS2, NPLOC4, RGS7BP, ST3GAL6, GTSF1L, FAM8A1,
LIN28A, CHML, PRR16, SLC37A4, MVP, DLGAP3, TOMM40, NUP210L, LCN10, RUSC2, TEX55, SYVN1, ZNF317, VRK1, CBLB, SMIM7, RNF20, NPM3, OR4C45, KLF12, F7, PRRT3, SLC22A25, SSTR5, DHX16,
TSPYL5, ZDHHC8, NRIP3, PTER, KLRD1, LRCH4, TBC1D9, CXCR5, SUPT4H1, VWA3B, KIF9, IFT88, HNRNPR, DDX60, MLLT6, ST8SIA5, SLC25A46, SACK1C, INPP5J, JMJD4, MTFP1, CFL1, C17orf67, MRPS2, ZBTB33,
RUFY4, MECR, MAP1LC3A, FGF5, LATS2, RIN3, RAB33B, RPAIN, TRIM37, LCP2, CCDC126, POLDIP2, AMBP, UBE2D1, SLC5A6, SLC25A13, ADGRA2, BSN, NAALADL2, CFAP69, TRIM11, AREL1, SLC25A5, DPP3, TOMM22,
IL13, MRPL3, TRIM8, CCL3L3, MFAP3L, FOXK1, ADAMTS20, ATG4C, EPHA2, NAA50, E2F8, COPS9, FMR1, PREX2, BCL2L11, STAR, PDE6C, GATAD2A, GLT1D1, CKLF, CEP72, MYO5C, NFIC, GPATCH1, C12orf42,
PIH1D1, PAX7, KLF13, TLCD2, ATP2C1, ACOT4, BNIP1, TMEM98, RNF4, CHST9, MITF, GFOD1, PCDHB3, ARL4D, ANKRD12, CFAP57, OSM, PTCHD3, MAN2A1, GORAB, POLRMT, MYO15A, TTLL11, COQ9, LOC101928220,
DNALI1, CCDC39, SGCD, AP5S1, ARHGEF11, MANEA, PLEKHD1, LGI2, CIP2A, AFM, DRP2, KLF10, BUD13, SNCB, SCTR, FAM171A2, OXR1, GPR180, GXYLT1, JMJD6, RINT1, TTC39B, MYRFL, UBE2G1, SNTB2,
CPEB3, CYP4A11, ADCY10, TRADD, ALG1, C11orf97, LIPF, CNTN4, DOCK8, RGS6, GALR3, TLK1, TECRL, UPK1A, HOXD3, CCNA1, ACAT2, KDM5C, GNAL, OSBP, PLEKHM2, YAE1, PCGF3, NCOA1, RMND5A,
ETFB, RNF182, HECTD1, P3H2, NUP85, PTPN4, AHDC1, OTC, SPICE1, IRAG2, SCN3A, KCNJ3, UGGT1, MAN1C1, PPM1H, KRT75, RAB10, SPECC1, MYBPHL, NKPD1, PIGB, FOXI2, DSTYK, RGS12, ZDHHC21,
GXYLT2, NUP188, SEC14L4, PRRG1, ANXA11, MIX23, REPS2, SORT1, MUSK, FABP2, OR6A2, TRAK1, PEAK1, CCDC87, KDM3B, GP2, PGK2, BPIFB2, SMC1A, IL1RAPL2, ZCCHC4, SELENOI, LRRIQ3, SCUBE2, PTRH1,
UFM1, SPA17, PTN, RAB11FIP5, HHATL, KCNC3, IFFO1, NPR1, SCNN1B, SHOC1, FCN1, ACTR6, SCFD1, PGBD5, HMX2, ABCA5, GABBR2, HARBI1, VGLL3, TM7SF2, NEUROD4, C11orf87, RBMX, IFT70B, THEM6,
NUDT12, LOC101928991, MFRP, OARD1, KLHDC1, NR2C2AP, SLC25A40, PIP5K1C, DMRTA1, TAF3, MRPL34, LRRC71, MINDY3, LPP, WASF2, SUN2, PGS1, CEP152, CCDC110, LTB, TMTC2, PRSS56, HOXC12, NCAPD2, NXT2,
TAS2R4, SNIP1, DEXI, RBPJ, FUT9, MGST3, CCK, CSNK1G3, CAP2, RABGAP1, POLR1B

Set: upper basal perifornical nucleus
